kinked neural tube
Mus musculus (genes given as human orthologs), Harmonizome dataset MPO Gene-Phenotype Associations

twists or kinks in the embryonic neural tube (Mammalian Phenotype Ontology, MP_0003400)

Link: http://www.informatics.jax.org/searches/Phat.cgi?id=MP:0003400
Set type: phenotype
Association: gene-phenotype associations from phenotyping studies of knockout mice
Measurement: association by various assays depending on phenotype

Genes (49):
APH1A, AXIN1, CASP8, CCDC160, CCNF, CYFIP1, DDX11, DLL3, ENPP2, EP300, FGFR1, FN1, FOXA2, FOXC2, FURIN, HES1, HIRA, HUS1, IFT38, IFT88, IPMK, ITGA5, ITGB1, JAG1, KDM6A,
KMT2B, LDB1, MED12, MIB1, MSGN1, MTHFD1, NCSTN, NOG, NOTCH1, NUP133, NUP50, PLPP3, POFUT1, PTEN, PTK7, PTPN11, PTPN12, SS18, SSBP3, TBX6, TBXT, TFRC, TGFBR1, WNT3A
